Ferroptosis suppressors, FerrDb: gene and evidence
Organism: Homo sapiens
Each line gives the evidence, then the gene.

GALNT5 functions as a suppressor of ferroptosis and a predictor of poor prognosis in pancreatic adenocarcinoma [GALNT5 inhibits Ferroptosis; validated; PMID 37970359] -> GALNT5
UHRF1 Reverses HG-Induced Mitophagy Inhibition and Ferroptosis [UHRF1 inhibits TXNIP, TXNIP inhibits PINK1, PINK1 inhibits Ferroptosis; validated; PMID 38055118] -> UHRF1
These data demonstrated that overexpression of miR-450b-5p could inhibit ferroptosis and attenuate myocardial ischemia injury [MIR450B inhibits ACSL4, ACSL4 promotes Ferroptosis; validated; PMID 37597361] -> MIR450B
IL‑37 suppresses macrophage ferroptosis to attenuate diabetic atherosclerosis via the NRF2 pathway [IL37 promotes NRF2, NRF2 inhibits Ferroptosis; validated; PMID 37206550] -> IL37
KIAA1429 silencing using small interfering (si) RNA promoted erastin-induced ferroptosis in NSCLC cells and activated the p53 signaling pathway [VIRMA inhibits p53, p53 promotes Ferroptosis; validated; PMID 38058803] Gain/loss functional assays demonstrated that KIAA1429 repressed the ferroptosis of OSCC [VIRMA promotes YTHDF1, YTHDF1 promotes PGK1, PGK1 inhibits Ferroptosis; validated; PMID 37517144] KIAA1429 protects hepatocellular carcinoma cells from ferroptotic cell death with a m6A-dependent posttranscriptional modification of SLC7A11 [VIRMA promotes SLC7A11, SLC7A11 inhibits Ferroptosis; validated; PMID 37830241] KIAA1429 knockdown promotes ferroptosis in CRC cells [VIRMA promotes EBLN3P, EBLN3P inhibits Ferroptosis; validated; PMID 38843497] -> VIRMA
MiR-221–3p downregulation promoted gastric cancer cells ferroptosis [MIR221 inhibits ATF3, ATF3 inhibits GPX4, GPX4 inhibits Ferroptosis, ATF3 inhibits HRD1, HRD1 inhibits ACSL4, ACSL4 promotes Ferroptosis; validated; PMID 36947996] -> MIR221
LncRNA AC005332.7 Inhibited Ferroptosis to Alleviate Acute Myocardial Infarction Through Regulating miR-331-3p/CCND2 Axis [AC005332.7 inhibits miR-331-3p, miR-331-3p inhibits CCND2, CCND2 inhibits Ferroptosis; validated; PMID 36914604] -> AC005332.7
PRMT5 suppresses the ferroptosis of TNBC cells by downregulating HMOX1 [PRMT5 inhibits HMOX1, HMOX1 promotes Ferroptosis; validated; PMID 37380368] -> PRMT5
METTL14 Regulates the m6A Modification of TRAF6 to Suppress Mitochondrial Dysfunction and Ferroptosis in Dopaminergic Neurons via the cGAS-STING Pathway [METTL14 inhibits TRAF6, TRAF6 promotes Ferroptosis; validated; PMID 37881068] METTL14 inhibited ferroptosis to ameliorate AD pathological development by m6A modification of TUG1 to activate GDF15/NRF2 axis, providing a novel therapeutic target for AD [METTL14 inhibits TUG1, TUG1 inhibits NRF2, NRF2 inhibits Ferroptosis; validated; PMID 39206905] Knockdown of METTL14 inhibited the cell viability while induced ferroptosis of NSCLC cells [METTL14 promotes GPX4, GPX4 inhibits Ferroptosis; validated; PMID 38993012] -> METTL14
CXCL8 Protects Endothelial Cells from Erastin-Induced Ferroptosis [CXCL8 promotes CXCR2, CXCR2 promotes NF-κB, NF-κB promotes SLC7A11, SLC7A11 inhibits Ferroptosis, NF-κB promotes GPX4, GPX4 inhibits Ferroptosis; validated; PMID 37765018] -> CXCL8
Inhibition of hsa_circ_0050900 inhibited proliferation and migration by facilitating ICC cell ferroptosis [hsa_circ_0050900 inhibits hsa-miR-605-3p, hsa-miR-605-3p inhibits SLC3A2, SLC3A2 inhibits Ferroptosis; validated; PMID 38028176] -> hsa_circ_0050900
Given the proleukemic role of GATA-1S, our findings provide the first evidence that overexpressed GATA-1s prevents myeloid leukemia cells from lipid peroxidation-induced ferroptosis [GATA1 promotes GPX4, GPX4 inhibits Ferroptosis; validated; PMID 36978786] -> GATA1
These results further illustrate that AGER1 acts as a suppressor of ferroptosis [AGER promotes Sirt4, Sirt4 inhibits Ferroptosis; validated; PMID 37280194] -> AGER
UCKL1 was identified to repress ferroptosis in CRC cells [UCKL1 promotes Nrf2, Nrf2 promotes SLC7A11, SLC7A11 inhibits Ferroptosis; validated; PMID 37343364] -> UCKL1
Moreover, we show that hepatic Hdac3 exerts its protective role in the liver primarily by maintaining systemic iron homeostasis and reducing ferroptosis [HDAC3 inhibits Yap, Yap inhibits Hamp, Hamp inhibits Ferroptosis; validated; PMID 38034086] -> HDAC3
FGF2 inhibits OS and ferroptosis by activating NFE2L2 [FGF2  promotes KLF2, KLF2 promotes NFE2L2, NFE2L2 inhibits Ferroptosis; validated; PMID 37705747] -> FGF2
USP20 contributes OXA resistance and suppress ferroptosis in HCC [USP20 promotes SLC7A11, SLC7A11 inhibits Ferroptosis; validated; PMID 38124786] -> USP20
These results suggested that HCP5-132aa may protect cells from Erastin-induced ferroptosis [HCP5 inhibits Ferroptosis; validated; PMID 36980766] HCP5‐132aa Suppresses Ferroptosis and Promotes the Proliferation of GC Cells via SLC7A11 and G6PD [HCP5 promotes SLC7A11, SLC7A11 inhibits Ferroptosis, HCP5 promotes G6PD, G6PD inhibits Ferroptosis; validated; PMID 39447131] -> HCP5
In vitro and in vivo experiments confirmed that CRTC3 knockout sensitizes HCC cells to sorafenib treatment by inducing ferroptosis [CRTC3 promotes Ferroptosis; validated; PMID 37666810] -> CRTC3
Knockdown of RPLP2 promotes ferroptosis [RPLP2 inhibits Ferroptosis; validated; PMID 37980521] -> RPLP2
Endogenous knockdown of G3BP1 and HMGA2 in PC3 cells promotes ferroptosis sensitivity [HMGA2 inhibits Ferroptosis; validated; PMID 37113783] HMGA2 alleviates ferroptosis by promoting GPX4 expression in pancreatic cancer cells [HMGA2 promotes mTORC1, mTORC1 promotes GPX4, GPX4 inhibits Ferroptosis; validated; PMID 38493165] HMGA2 Knockdown Enhances GPX4 Expression and Sensitivity to Ferroptosis [HMGA2 promotes GPX4, GPX4 inhibits Ferroptosis; validated; PMID 39447278] -> HMGA2
CircZBTB46 Protects AML Cells against Ferroptosis [CircZBTB46 promotes SCD, SCD inhibits Ferroptosis; validated; PMID 36672408] -> CircZBTB46
NADPH Oxidase Subunit CYBB Confers Chemotherapy and Ferroptosis Resistance in Mesenchymal Glioblastoma via Nrf2/SOD2 Modulation [CYBB promotes Nrf2, Nrf2 promotes SOD2, SOD2 inhibits Ferroptosis; validated; PMID 37175412] -> CYBB
CircRHOT1 promoted GC progression and suppressed ferroptosis by recruiting KAT5 to initiate GPX4 transcription [CircRHOT1 promotes KAT5, KAT5 promotes GPX4, GPX4 inhibits Ferroptosis; validated; PMID 37720433] -> CircRHOT1
PTPRC Inhibits Ferroptosis of Osteosarcoma Cells via Blocking TFEB/FTH1 Signaling [PTPRC inhibits TFEB, TFEB inhibits FTH1, FTH1 inhibits Ferroptosis; validated; PMID 37851191] -> PTPRC
